Organism: Caenorhabditis elegans
Source: Gene Ontology annotations
Aspect: molecular function
Evidence codes: IBA biological aspect of ancestor; IEA electronic annotation

Genes annotated directly (1):
- adk-1: enables, IEA; IBA

GO term: adenosine kinase activity
Catalysis of the reaction: ATP + adenosine = ADP + AMP.
Identifier: GO:0004001
Synonyms: adenosine 5-phosphotransferase activity
Parent terms: is a nucleoside kinase activity
